Hnf4a (hepatic nuclear factor 4, alpha) (part 1 of 5)
Mus musculus, UniBind robust binding sites

Method: ChIP-seq peaks with a well-placed motif match, within 1000 bases of a transcription start site; from most of the collection's experiments

Genes with a site, most supported first (13387):
Plscr3, Tepsin, Ndufaf8, Naprt, Mirlet7c-2, Proc, Ddb1, Tkfc, Ptpmt1, ENSMUSG00000091037, Itpripl1, Trabd2b, Anks4b, Mir7240, Tbcel, Tmem25, Gm48702, Xylb, Iyd, Uqcc6, Slc1a4, Grb7, Pcyt2, Apob, Gm47431,
Mia2, Mir203, 4833439L19Rik, Cideb, ENSMUSG00000114446, Nudt12, Gm19696, ENSMUSG00000117573, Sema4g, Dclre1a, Nhlrc2, Entpd8, Top1, Pklr, Tlcd4, Ap1ar, Gm43653, Sult1b1, Hnf1a, Gm43412, Gm37939, Spr, Zfp112, 0610005C13Rik, Mical2,
Rassf7, Proz, Mast3, Hook2, Gcsh, Gm24526, Abhd14b, Abhd14a, Gm37329, ENSMUSG00000102432, Rab32, Perp, Mfsd4b3-ps, Plpp2, Eef2, Rdh9, Rdh5, Tns3, Phykpl, Pipox, Nags, Fdxr, Mir3968, Sf3b6, Wdcp,
Fam110c, Akr1c14, Rab24, Msh3, Dhfr, Sec24c, Eny2, Nudcd1, Gpt, Tef, Cyp2d26, ENSMUSG00000075511, Dnajc22, Fignl2, Polr2h, Ehhadh, Map3k13, Paxbp1, 4931406G06Rik, Stub1, Klc4, Spdyaos, Pstpip2, Map3k11, Pcnx3,
Gm50315, ENSMUSG00000100075, Kif11, Zbtb43, Cd302, Gchfr, Sord, Lzts3, Ap5s1, Pck1, Sh3d19, Acadm, Gne, Hdhd3, Pafah2, Pink1, ENSMUSG00000098364, ENSMUSG00000106896, Rbm47, Hsd17b13, ENSMUSG00000108260, Rnf103, Spr-ps1, Plekhg6, Lysmd4,
1700112J16Rik, Arpin, Cib1, Gdpgp1, Myo7a, Il4ra, Wdr11, Grtp1, ENSMUSG00000099338, Glyctk, Wdr82, Cish, Gm17040, Hspd1, Hspe1, Trak2, Ngef, Neu2, Ugt1a6b, Hes6, Gm28382, Farp2, Macir, Gin1, Sec16b,
Nr1i3, Lpgat1, ENSMUSG00000103867, Pcmt1, Gm26576, Hacl2, Tmt1b, Sertad2, ENSMUSG00000077621, ENSMUSG00000085772, Traf4, Ggnbp2, Scrn2, ENSMUSG00000087339, Nmt1, ENSMUSG00000097729, Acot4, ENSMUSG00000113475, Ttll5, Erg28, Ppp4r3a, D130020L05Rik, Gm22806, Ap3m1, Adk,
Ankrd28, Ncoa4, Slc7a7, Selenop, Slc39a4, Aco2, Phf5a, Cyp2d22, Gm49419, Lztr1, Gm46560, Nr1i2, Scaf4, Vegfa, Galm, Ccdc68, Dtx4, Hectd2, Slc25a25, Cutal, Qtman, Pkp4, ENSMUSG00000082152, Pex16, Bbox1,
Rad51, Stard7, ENSMUSG00000103957, Il7, Gm16685, Snora24, ENSMUSG00000104960, Gm15540, Gm12506, Phactr4, Ece1, Cdk5, Selenoi, Slc2a9, Sepsecs, Nyap1, Ap4m1, Mcm7, ENSMUSG00000045095, Hnrnpf, Gm43863, Apoc2, 1600014C10Rik, ENSMUSG00000108332, Tmem143,
Syngr4, Abcc6, Gm45223, Aqp11, Capn5, Slco2b1, Pex11g, Atp7b, Alg11, Mtmr7, Nat2, Gm22018, Otud4, Ces1e, Ces2a, Ces2e, Bkgd, D630033O11Rik, 4930509E16Rik, Pxylp1, Vcpip1, Gm39590, Mir6349, Eef1b2, Ndufs1,
ENSMUSG00000098850, Ccnyl1, 2810408I11Rik, Rab17, ENSMUSG00000094668, Gm37650, Zc3h12d, Ccdc28a, ENSMUSG00000096977, Gm23664, Atp5f1b, ENSMUSG00000111947, Cobl, Zfp62, Vdac1, Hint1, Aldh3a2, ENSMUSG00000085578, 4833417C18Rik, Jup, Gm19056, Gm18622, Immp2l, Sec23a, Entpd5,
ENSMUSG00000098481, Rps17-ps1, ENSMUSG00000114247, Cdc14b, 1810034E14Rik, Itga1, Gm49395, 4833420G17Rik, Ppif, Ercc6, Gata4, Sucla2, Gpalpp1, Nufip1, ENSMUSG00000115821, Rnf19a, Zfp623, C030006K11Rik, Cyp2d10, ENSMUSG00000098722, Ddx23, Sp1, Abat, Carhsp1, Fgd4,
Eif4g1, Lpp, Pdia5, Clic5, Lonp1, Arhgap12, Pcx, C730002L08Rik, Fas, Exoc6, Edf1, Abl1, Gm13427, Mapkap1, Nfe2l2, E030042O20Rik, ENSMUSG00000109877, Eif6, Gm16098, Pkig, Slc10a5, Gm38303, Serp1, Eif2a, Efna1,
Ampd2, Gm12500, Zfp292, Smu1, Gm11266, Nfia, Mob3c, Frg2f1, Foxj3, Aunip, Spen, Mir200a, Mir429, Mir200b, Abhd1, ENSMUSG00000097668, Apbb2, Dqx1, Gm26160, ENSMUSG00000097509, Nudt19, Fancf, Gm22177, ENSMUSG00000097749, Arap1,
ENSMUSG00000110239, Chp2, Aqp8, Nadsyn1, Dhcr7, Fadd, Camsap3, Gm15890, Maf, Zc3h18, Def8, Acp5, Bco2, Il18, Parp16, Vwa3b, Stradb, ENSMUSG00000103215, Elk4, Pla2g12b, Yeats4, Gm48772, Rdh16, Bloc1s1, Lif,
Ascc2, B3gnt2, Slc47a1, Hnf1b, Nbr1, Nt5c, Myo15b, Dnmt3a, Gm48771, Cep170b, ENSMUSG00000110055, Rpl15, Nkiras1, Ldb3, Ccser2, Gm49282, Ly6g2, Mpst, Pla2g6, Selenoo, Tmem41a, Rab11fip3, Bnip1, BC004004, Catsperd,
Xdh, Tcerg1, Aldh3b1, Mark2, Vwce, Pcsk5, Ablim1, Cacul1, Tubb4b, Cers6, Nostrin, ENSMUSG00000081416, Gm38455, Crnkl1, Cfap61, Srxn1, Ahcy, Gss, ENSMUSG00000085010, Ube2c, ENSMUSG00000086453, ENSMUSG00000087382, ENSMUSG00000048106, Gm20402, Rnf13,
Sema4a, Pde4dip, Gm43256, Mov10, Gpsm2, F3, Gm43823, Abcd3, Hadh, Mttp, 1810013D15Rik, Ptprd, 2610528J11Rik, ENSMUSG00000066178, Akr7a5, Tmem82, Slc25a34, A430005L14Rik, Ints11, Cptp, Steap2, Lmbr1, ENSMUSG00000097561, Preb, Rbks,
Babam2, Tbc1d1, N4bp2, ENSMUSG00000106978, Mettl27, 4933404O12Rik, Serpine1, Pdk4, Ptpn6, ENSMUSG00000055818, Gm17089, Epn1, Samd4b, Pak4, Aspdh, Arrdc4, Gm44834, Furin, Stard10, Slc25a22, Mvb12a, Aprt, Irf2bp2, Apoc3, Nbeal2,
Sec22c, Gm37931, Xpr1, Nos1ap, Pigm, Slc30a1, ENSMUSG00000090708, Tmem259, Gamt, Tle5, Txnrd1, Gm11945, 2010001A14Rik, Kdm6b, Ggt6, Mir22, Myo18a, Stat5b, G6pc1, Gm52986, Sectm1b, Tbcd, Rpl21-ps3, Gstz1, Eif5,
5033406O09Rik, ENSMUSG00000104608, ENSMUSG00000104750, Nqo2, ENSMUSG00000114800, Ndufs6, Mrpl36, Atxn7, Dock5, Akap11, Gm15835, Ube2i, Ilrun, Tgif1, Ypel5, Slc3a1, Acy3, Vps51, Fads2, Cyp2c70, ENSMUSG00000114796, Armh3, 4930505N22Rik, Fbxl15, ENSMUSG00000092655,
Dolpp1, Crat, Ptpa, Acvr2a, Caprin1, Fsip1, Tmem87a, Ganc, Xrn2, Mmp24os1, Mrps21, C920021L13Rik, A630076J17Rik, Xpa, Gm12602, Patj, Pgm1, Osbpl9, Faah, Hpdl, Slc66a1, Espn, Fzd1, Rgs12, Ociad2,
Idua, Gm15842, Cyp3a13, Epha1, Gsdme, Cycs, 5430402O13Rik, Cidec, Irak2, Gm43912, Zfand4, Gabarapl1, ENSMUSG00000097675, Smim10l1, Leng9, Erich4, Egln2, Snrpa, Actmap, Tmem147, Tmem147os, Whamm, Rab30, Dnhd1, Plekha7,
Gm21974, Vkorc1, Abraxas2, Gatd1, Arhgef18, Pnpla6, Gm32540, 3930402G23Rik, Cln8, Vegfc, Atp13a1, Zfp866, Nr2f6, Pllp, Birc2, Dlat, Etfa, Rps27l, Ice2, Pls1, Rbp2, Hyal2, Klhdc8b, Cyp8b1, Cdcp1,
Maip1, Tyw5, Cflar, Gm28845, Cab39, Hsd17b7, 3110045C21Rik, Alyref2, ENSMUSG00000091993, Gm38036, Abracl, Ipmk, Pttg1ip, Sumo3, Dazap1, Rexo1, Rassf3, ENSMUSG00000032985, Chac2, Ublcp1, Trim7, Mtmr4, Ankrd40cl, Tmem106a, Smarcd2,
Gm15901, ENSMUSG00000096349, Gm48873, H2ac12, ENSMUSG00000087173, Pxdc1, Gm15908, Tmem14c, Gm47585, Tbca, Tmem171, Hmgcs1, Zfp219, Gm49086, Pabpn1, Ebpl, Ttc33, ENSMUSG00000087532, C9, Agxt2, Gga1, Cyp2d9, ENSMUSG00000099086, Cela1, Bfar,
Pphln1-ps1, Gm26569, 1700119H24Rik, Nectin3, Eva1c, Snrpc, Cyp4f14, Cfb, Myl12b, Slc30a6, Ston1, Mocos, Fgf1, Cndp2, Ppp6r3, Bloc1s2, Oga, Pdcd11, Atp5mk, Acbd5, Vav2, Gpr107, D330023K18Rik, Nr1h3, Ccdc32,
Cdk5rap1, 2310005A03Rik, Prelid3b, Uckl1, Zbtb7b, Hsd3b3, Gstm3, Slc35a3, Gipc2, ENSMUSG00000097293, Cth, Plag1, Chchd7, Aptx, Baat, Slc35d1, Rnf11, Ppcs, Zmynd12, ENSMUSG00000077323, Gm28872, Crybg2, ENSMUSG00000101493, Pex1, Rbm48,
Gm7854, Fam47e, Dgkq, 2900026A02Rik, Atxn2, Mospd3, ENSMUSG00000105408, Bri3, Gtf3a, Tnpo3, Akr1b7, 9130019P16Rik, Wipf3, Gadd45a, E230016M11Rik, Mrpl35, Gm20696, Eif4e3, Mkrn2os, ENSMUSG00000108204, Tpi1, Zfp384, Tmem86b, Zfp524, Inafm1,
Klf13, Polg, ENSMUSG00000108599, ENSMUSG00000074024, Wee1, Maz, Stx4a, Smim7, Dnaja2, Ces2c, Ces2h, Gm45725, Txnl4b, Dhx38, Bco1, Mir7085, Mpzl2, Scamp5, Mapk6, 4933433G15Rik, Tfdp2, Acy1, Ccdc71, Tmppe, Gk,
Ncoa2, Spats2l, Acadl, Mab21l4, Gm29282, Dusp12, Gm26620, Ufc1, Igsf9, Bpnt1, Smlr1, Gm29571, Ank3, Susd2, Cirbp, Zfr2, Gm4065, Rdh16f2, Rdh7, Gas2l1, Tmem17, Sec24a, Leap2, Trim11, 2310058D17Rik,
Cluh, ENSMUSG00000064491, Srsf2, Gm11731, Slc25a10, ENSMUSG00000086929, Ogfod3, Hexd, Ccdc71l, Abcd4, Rin3, Ccnk, Setd3, Psma2, Mrpl32, E2f3, Gcnt2, Susd3, Fbp2, Pdcd6, Acox2, Synpo2l, Arf4, ENSMUSG00000090861, Vwa8,
Gm48996, Kif21a, Gm5475, Slc25a1, Acap2, Eaf2, Golgb1, Gm49599, Gm49226, Acat3, Rab40c, Crebrf, H2-K2, H2-D1, Frs3, Gm21981, Mocs1, Gm20540, Sema6b, Ticam1, Crb3, Ino80c, Slc35a4, Apbb3, Myo5b,
Smad7, Ndufs8, AW112010, Mrpl16, A1cf, Mcm10, Optn, Etl4, C8g, Fbxw5, Ifih1, Gm22953, Zc3h6, Gm10762, Ergic3, 6430550D23Rik, Dido1, Pip5k1a, Rap1a, Gstm4, Alg14, Camk2d, Ube2d3, 4930539J05Rik, Trmt10a,
Gm11844, Dmac1, Gm12915, Gnl2, Zfp46, Arhgef16, Rsbn1l, A630072M18Rik, Prkag2, Gm26608, Cenpa, D5Ertd579e, Wfs1, Klhl5, Ugdh, Guf1, ENSMUSG00000107291, Pxn, Prkab1, Taok3, N4bp2l2, 2010310C07Rik, Tpk1, ENSMUSG00000108081, Gprin3,
1600020E01Rik, ENSMUSG00000108784, Bid, C1rl, ENSMUSG00000030363, Clec2h, Cmas, Gm44973, Zfp28, Pinlyp, Xrcc1, Zfp146, Gm5113, ENSMUSG00000093153, Med25, Gm5331, Gm27252, Gm44686, Crebzf, Qprt, Rusf1, Cdhr5, ENSMUSG00000109237, Cldn23, Gm25661,
Tmem38a, 4930513N10Rik, ENSMUSG00000089748, ENSMUSG00000110479, Ist1, Fcsk, Hsd17b2, Spata2l, Icam1, Prkcsh, Odad3, BC049987, Arcn1, Imp3, Scamp2, Calml4, Slc51b, Plscr1, Mst1r, Otc, Slc25a5, Zdhhc9, Aifm1, Pcmtd1, Sgk3,
Nr5a2, Tor1aip1, Tor1aip2, Gm32569, Dedd, Kmo, Traf5, Gm26879, Gm40614, Ccdc138, Gm31763, Gucd1, ENSMUSG00000112773, Ptbp1, Med16, ENSMUSG00000095023, Stk11, Gm16104, Gm34921, Ddit3, ENSMUSG00000092384, LOC139637967, Nipsnap1, Upp1, Aftph,
Mir103-1, Rilp, Gm3948, Pigs, Scpep1, Thra, Hexim1, Rock2, Slc66a3, Id2, Rdh11, Acyp1, Zc2hc1c, Pomt2, Ifi27, Ifi27l2b, Ankrd9, Amn, Gm30239, Rnf44, Cdhr2, Acot12, 4833422C13Rik, Fcho2, Fhit,
Tmem253, Fgf9, Lmo7, Otulin, ENSMUSG00000107924, Azin1, Gm49077, Mal2, Plec, Slc33a2, Cimip4, Gm49481, Gcat, Atf4, ENSMUSG00000089680, Pfkm, Rhebl1, Eif4b, Coro7, Ccdc50, Lsg1, Plcxd2, ENSMUSG00000022639, ENSMUSG00000117289, Eci1,
H2-Q10, Vars2, H2-T13, Gtpbp2, Pex39, Gm50034, ENSMUSG00000117446, Mcfd2, Gprasp3, Dsc2, Myo7b, Slc23a1, Sema6a, Nedd4l, Seh1l, Gm26910, 2010010A06Rik, Atg2a, Nrxn2, Plcb3, Fth1, 1110059E24Rik, Asah2, Lzts2, Csf2ra,
St6galnac6, Nr6a1, Ldlrad3, ENSMUSG00000086450, Pag1, ENSMUSG00000082766, Acad9, Commd2, Nmd3, Golim4, Gm37256, 6430573P05Rik, Rps3a1, Gm37933, Gpatch4, Mir7011, Slc16a1, Dram2, Cept1, Fabp2, Rars2, Orc3, Mnmip1, Rbbp4, Zbtb8os,
Pnrc2, Zbtb40, Acot7, Abcb4, Abcf2, 2900005J15Rik, Adgra3, Gm42460, ENSMUSG00000086054, Hnf1aos2, Psph, Cct6a, Phkg1, Zfp157, Wipi2, Cyp3a25, Gm23010, Lrrc61, Rmnd5a, Atp6v1e1, Lpcat3, Dennd5b, Rps5, Apoc4, Apoc2l,
Lsr, Etfb, Etfbl, 2310016G11Rik, Fam169b, Abhd2, ENSMUSG00000108387, Sema4b, Pold3, Ndufab1, ENSMUSG00000097042, Cbr4, Ces1d, Gm45733, Tex12, Csk, Mindy2, Gm10642, ENSMUSG00000065037, C920006O11Rik, Rbp1, Gmppb, Golga4, Mir8106, Hprt1,
Ogt, Rnf128, Wdfy1, Gm25322, Pm20d1, Cdk18, Gm29629, Nek7, Fmo4, Uap1, Cox20, ENSMUSG00000086350, Mtarc1, Arg1, ENSMUSG00000112758, Gcc2, Mypn, Arid5b, Misp, E130317F20Rik, Gpx4, Midn, Timm13, Tmcc3, Gm34574,
Cand1, Rdh1, Rdh16f1, Apon, Gm11963, Mir7671, Slc22a4, ENSMUSG00000085088, Ift20, Tnfaip1, Cct6b, Zfp830, Tom1l1, B4galnt2, Dusp3, Cfap97d1, Prkca, Acox1, Ten1, Snord1b, Snord1a, Card14, Foxk2, Sdc1, ENSMUSG00000096940,
Gm18939, Pals1, Med6, Zfyve1, Gtf2a1, Gm48632, ENSMUSG00000113830, H4c8, Gm11335, Tpmt, Zfp273, ENSMUSG00000114553, ENSMUSG00000115523, Emc9, Tm9sf2, ENSMUSG00000085615, Osr2, Has2os, Card10, Cyp2d40, Senp1, ENSMUSG00000097150, Tuba1c, Rarg, Ranbp1,
Trmt2a, Pcyt1a, Muc13, BC016579, Nfkbiz, Zbtb11, Hspa13, Noxo1, Gfer, Tead3, Mapk14, ENSMUSG00000087693, H2-K1, Ppt2, Gm20460, Nfkbie, Hdgfl2, Alkbh7, Mtpap, Hsd17b4, Cep120, Ndst1, Rps14, 2010003K11Rik, Nmrk1,
Abhd17b, Cdc37l1, Brd10, Gm50373, Ifit3b, Lcor, ENSMUSG00000025194, Gbf1, Smndc1, ENSMUSG00000117768, Mindy3, Entpd2, Med27, Arl6ip6, Prpf40a, Gpr155, Pde11a, Ttn, Cat, Dnajc17, Zfyve19, ENSMUSG00000087017, Pank2, Nanp, Pxmp4,
Dhx35, Pcif1, Nelfcd, P2ry1, ENSMUSG00000102564, Gm38313, Pdzk1, Cd160, Rbm15, Mir6400, Ttpa, Ndufaf4, Manea, Tzmp1, Tln1, Creb3, Lpar1, Dnajc25, Ptbp3, ENSMUSG00000046145, Jun, Tmem61, Hectd3, Bsdc1, Atp5if1,
Fgr, Rsrp1, Fuca1, Cda, Gm16287, Tnfrsf14, ENSMUSG00000114430, Dmtf1, Cgref1, ENSMUSG00000101678, Gtf3c2, Sh3tc1, Sel1l3, ENSMUSG00000106282, Rassf6, Coro1c, Gm42866, Ppp1cc, Zcchc8, Tbl2, Mir8116, Kdelr2, Gm20635, Lnx2, Polr1d,
Smim30, 1110019D14Rik, 2210408F21Rik, Tmem140, Tmem139, Abcg2, Gm44014, Necap1, Emp1, Cdc42ep5, Gp6, Zfp787, Gm45841, Zfp110, Ceacam20, Fam98c, ENSMUSG00000099098, 2200002D01Rik, Rhpn2, Rras, ENSMUSG00000003271, ENSMUSG00000109028, Dgat2, Tmc5, Sh2b1,
Tmem219, Pycard, Gm45205, Gm45416, Nek3, Slc25a42, Scoc, Dok4, Smpd3, Sipa1l2, Tbrg1, Nherf4, Treh, Ube4a, 2310030G06Rik, Plscr2, Mlh1, Epm2aip1, Tgfbr2, Ccr9, Slc6a20a, Gm17200, Timm8a1, Lypla1, Gm37988,
Rdh10, Nabp1, Flacc1, ENSMUSG00000086009, Vil1, D2hgdh, Gm28040, Golt1a, Kiss1, Btg2, Ppp1r12b, Timm17a, Gm37799, Dhx9, Glul, Rabgap1l, Gm37502, C130074G19Rik, Gpatch2, ENSMUSG00000103114, Rmnd1, Dcph1, Vnn1, Jmjd1c, 4930543I11Rik,
ENSMUSG00000085468, Tmprss9, Zbtb7a, Slc5a8, Nr2c1, Eea1, Usp15, ENSMUSG00000099088, Gm4129, Nab2, ENSMUSG00000040195, Baz2a, Pan2, Pym1, Cd63, Hus1, Gm11992, Sun3, Ddc, Pus10, Pex13, Cnot8, Irgm2, Cenpv, Adprm,
Sco1, Chrnb1, Timm22, Brip1, Brip1os, Akap1, B230206L02Rik, Snhg16, St6galnac2, Mafg, Slc16a3, Metrnl, Iah1, Hectd1, Nek9, Foxn3, Gm3379, Ppp1r13b, Zkscan3, 4930447K03Rik, Eci3, Gm40910, Rreb1, Hivep1, Sptlc1,
Slc71a2, Gcnt4, Mast4, Thoc7, Nr1d2, Dcp1a, Gm49309, Hnrnpc, Gm23596, Gm49299, Ephx2, Pdlim2, 1700108F19Rik, Tdrd3, Cbx7, Ep300, ENSMUSG00000103520, Xrcc6, Desi1, ENSMUSG00000098867, ENSMUSG00000118516, Cyp2d38-ps, Litaf, Dnajb11, Tbccd1,
Smbd1, Kalrn, Rwdd2b, Itsn1, Cryzl1, Vps26c, Lnpep, Zfp948, D330041H03Rik, Rnps1, Jmjd8, Capn15, Decr2, Pgap6, Ergic1, Rpl10a, Gm49889, Pdxk-ps, Rab11b, ENSMUSG00000090952, H2-Q7, Mep1a, F630040K05Rik, Ttc27, Mep1b,
Gnpda1, Pcyox1l, Rbm4b, Mrpl11, Dpf2, Gm42067, Mir192, Mir194-2, Ganab, Mir101b, Insl6, Pank1, Cyp2c55, ENSMUSG00000093303, R3hcc1l, Pnliprp2, Ralgds, Dab2ip, Dennd1a, Nmi, Wipf1, Accs, Ino80, Bloc1s6, Bloc1s6os,
Sqor, Rbl1, Src, Plcg1, Hnf4aos, Dbndd2, Rnf114, Tbl1xr1, Gpr160, Dnajc19, Ccnl1, Gm37305, Rmdn1, Coq3, Il11ra1, D630039A03Rik, Sh3gl2, Gm12608, ENSMUSG00000098669, Jak1, Oma1, Foxd2, Foxd2os, Ccdc30, Nhsl3,
Hdac1, Khdrbs1, Pla2g2e, Agmat, Gm16188, 1700096K18Rik, Slc30a3, Gm43721, Tec, Mrpl1, Acacb, Gltp, P2rx4, ENSMUSG00000104932, Vgf, Mafk, Ptcd1, Cpsf4, Gm43553, Gm43598, Met, Serbp1, Nat8f4, Aldh1l1, Gys2,
Tm7sf3, Zfp444, 9330104G04Rik, Zfp36, Gm44710, Gmfg, Lgals4, Kdelr1, Tm2d3, ENSMUSG00000086628, ENSMUSG00000108506, Gm20476, Arl6ip1, Fbxl19, Fam53b, Clrn3, Nap1l4, ENSMUSG00000110245, Prag1, Tlr3, Lrp2bp, Ankrd37, Acsl1, Clcn3, Gatad2a,
Tm6sf2, Prkaca, Mt2, Gm45774, ENSMUSG00000110661, Pdp2, Zfp1, Birc3, Mrpl4, Carm1, Hyou1, ENSMUSG00000111088, Pts, Gm47077, Peak1, Uaca, ENSMUSG00000094201, ENSMUSG00000093239, Rab11a, Hacd3, ENSMUSG00000095738, Myo6, Ctsh, Atr, 1700065D16Rik,
Rnf7, Armc8, Gm9917, Gm33460, Gm49427, Xk, Araf, ENSMUSG00000102766, Ugt1a6a, Asb1, 9430060I03Rik, Tmem183a, Gm37759, Inava, Teddm2, Mir8114, A830008E24Rik, Slc19a2, Gpa33, F11r, Igsf8, Capn8, Aldh8a1, Vps26a, Mrln,
Upb1, ENSMUSG00000084622, Cabin1, Chchd10, Smim24, Cnot2, Gm31593, Nup107, Lrp1, Rdh18-ps, Sdr9c7, Smtn, Igfbp1, Rars1, Timd2, Ulk2, Pigl, Cntrob, Trappc1, Txndc17, 4933427D14Rik, ENSMUSG00000087398, Rffl, Taf15, Cltc,
ENSMUSG00000085972, Pnpo, Rara, Arl4d, ENSMUSG00000085985, Nat9, Slc38a12, Septin9, Gm11773, Snx13, 4930404H11Rik, L3hypdh, Papln, Mir1936, Tex22, Eef1e1, Gm17364, Fgfr4, Slc35d2, Gm47123, Gm49230, Gm28557, Zfp874a, Gm38307, Ptprg,
Dennd6a, Mapk1ip1l, Gm17772, Dhrs4, Dcaf11, ENSMUSG00000053588, Ptk2b, Rcbtb2, Mtbp, Mrpl13, ENSMUSG00000047807, Tmprss6, Rpl3, ENSMUSG00000105167, Pmm1, Cerk, Tubgcp6, Plxnb2, Ncaph2, Lmf2, Tymp, Soat2, Atp5mc2, Txnrd2, Ahsg,
Rfc4, ENSMUSG00000116733, Gm31583, Parp9, Dtx3l, Rabl3, Gtf2e1, Timmdc1, Naa50, Atp6v1a, Gm15638, Adgrg7, Morc3, ENSMUSG00000116927, Chd1, Tnfrsf12a, Gm15947, Prss27, Cramp1, Ift140, Rnf5, Slc29a1, Gm45330, Micos13, Lclat1,
Nlrc4, Abhd3, 4930563E18Rik, Aqp4, Gm23207, Gm27026, Mppe1, ENSMUSG00000024869, Nudt8, 4833408A19Rik, Yif1a, Fau, Batf2, Sf1, ENSMUSG00000079467, Ms4a8a, Stx3, Osbp, Ostf1, As3mt, Gsto1, Plekhs1, Bend7, Surf4, Tor1a,
Gm13412, Upp2, Bdnf, Gm45346, Rmdn3, Rnf24, Zfp1001, Cbfa2t2, Phf20, Tldc2, Tti1, Rprd1b, Lpin3, Gm16751, Oser1, ENSMUSG00000099632, Aurka, Cstf1, Samd10, Naaladl2, Nhlrc3, Proser1, Ufm1, Aadac, Gm15417,
Hax1, Gm19710, Tuft1, ENSMUSG00000085250, Fmo5, Bcas2, Ahcyl1, Eps8l3, Rnpc3, Rwdd3, Bcar3, Fnbp1l, Tifa, Mcoln2, Ankrd13c, Ube2r2, Hint2, Aldob, Cdc26, Ttc22, Cmpk1, Exo5, Rhbdl2, Stk40, Gm13021,
H6pd, Errfi1, Faap20, Sri, Abcb1a, Hycc1, Cnpy1, Hadha, Hadhb, Fam53a, ENSMUSG00000097271, Fam193a, 9130230L23Rik, Commd8, Sult1d1, Antxr2, Gpat3, ENSMUSG00000087611, Slc26a1, Pitpnm2, Ran, Cldn15, Cox19, Mir339, Foxk1,
Cyp3a59, Cdx2, Cped1, Gcc1, Creb3l2, Mkrn1, Gm10244, Zfp956, Rarres2, Rpl34-ps1, Vamp5, Anxa4, Uroc1, Klf15, Hdac11, Gm44104, ENSMUSG00000107558, Gm5112, Gm18840, Iffo1, Gm24175, Gm44259, Ltbr, Tnfrsf1a, Bcl2l14,
Lockd, Plbd1, Eps8, Kcnj8, Gm7457, Gm44878, Ppp6r1, Tmem150b, Gsk3a, Blvrb, Zfp568, Slc7a9, Nosip, Prrg2, Gm44967, Pde8a, Stard5, Fah, P2ry2, 1600010M07Rik, Gm9132, Cyp2r1, ENSMUSG00000082922, Srcap, 1700008J07Rik,
Zfp696, Tacc2, 2310057M21Rik, Edrf1, Rnh1, ENSMUSG00000101360, Rab20, Naxd, ENSMUSG00000088641, Dkk4, Ing2, ENSMUSG00000074357, Hpgd, Aadat, Ap1m1, Elmod2, Gm45640, Cnot1, Ca5a, Snai3, ENSMUSG00000065915, Gm45890, Gm31718, Gm26397, Tomm20,
Arhgap42, Fdx2, Gm49373, Snx19, ENSMUSG00000111109, Gm16096, Apoa4, Dixdc1, Psma4, AY074887, Tspan3, Nptn, Lctl, Usp3, Ttk, Gnai2, Gm7780, Ss18l2, Gm26797, Maoa, Slc25a14, Slc6a8, Heph, Hsf3, Gm37569,
Sdhaf4, ENSMUSG00000102495, Kansl3, Satb2, Fastkd2, Mdh1b, ENSMUSG00000093843, Cnot9, Usp37, Cyp27a1, Abcb6, Tm4sf20, Ccl20, Spp2, Gm37510, Sox13, Gm26642, Elf3, F13b, Gm36972, Nuf2, Apoa2, Tstd1, Mia3, 2010103J01Rik,
Gm2061, Gm38037, Rcor3, Phactr2, Pex7, Hint3, Slc60a2a, Eif4ebp2, Lrrc20, D830039M14Rik, Gm5424, Gstt3, Gm20441, Mob3a, Izumo4, Myo1a, Erbb3, Dgka, Tbrg4, Sptbn1, Rnf145, Clk4, Msantd5l, Arf1, ENSMUSG00000098349,
Tmem11, Med31, 4930563E22Rik, Aspa, Gm45027, Phf12, Slc13a2, ENSMUSG00000109297, Ccl9, Dynll2, Cisd3, Lasp1, Wnk4, Atxn7l3, ENSMUSG00000099630, Gm11696, Arsg, Lgals3bp, Cant1, Gm11752, Csnk1d, 5033421B08Rik, Agmo, Stxbp6, Klhdc2,
Gm47874, Sipa1l1, Rbm25, Ptgr2, Tmed10, Gm47819, Slc25a47, Gm38203, Ppp1r3g, ENSMUSG00000114732, Pak1ip1, A730081D07Rik, Ippk, F12, Rpl13-ps2, Ckmt2, Tent2, Naip2, Gm15288, Gm48265, ENSMUSG00000072723, Gm26661, Oxsm, Ndst2, Gnpnat1,
Mettl17, Or5au1, Rec8, Dhrs1, Nop9, ENSMUSG00000102151, Ranbp3l, Zfr, Ywhaz, Oxr1, 9030619P08Rik, Rhpn1, Mir3079, Txn2, Lgals1, ENSMUSG00000075517, Cyb5r3, Gm49463, 5031439G07Rik, Abcd2, ENSMUSG00000116250, Pam16, Mgrn1, Cep20, Prodh,
Comt, Hira, Mrpl40, Bdh1, Iqcg, Rpl35a, Gm15657, Cox17, ENSMUSG00000095464, Cd47, Atp5pf, Cct8, B130034C11Rik, Synj2, Zfp942, Grep1, Prss30, Gm26885, Pglyrp2, C4b, C2, Gm20547, H2-Q2, H2-Q6, Mrps18b,
Ppp1r10, H2-T23, Trim15, Rrp36, Trip10, Gm20703, Haao, Gm30117, Gm50265, Hspa9, Zbtb7c, ENSMUSG00000089744, Ccs, Ccdc87, Brms1, Rasgrp2, ENSMUSG00000096796, Rpl31-ps20, 4930414N06Rik, Slc68a1, ENSMUSG00000097636, Gm22271, Itih5, Sec16a, 0610009E02Rik,
Gca, Nckap1, Btbd18, 4930443O20Rik, Gm13885, Them7, Oip5os1, Itpka, Trpm7, Gpcpd1, Dstn, Slc52a3, Gm20637, Gm25129, Snx21, Ctsa, Neurl2, Atp9a, Slc17a9, Mgst2, Rap2b, Gm37696, Glt28d2, Gm37240, ENSMUSG00000106508,
Arhgef11, ENSMUSG00000093230, S100a3, Hjv, ENSMUSG00000087357, Prpf38b, Gm25501, Gimd1, Slc39a8, Kyat3, Ints8, Bach2os, Myorg, Gba2, Rgp1, Tdrd7, Gm26424, Pakap, Ecpas, ENSMUSG00000092345, Prpf4, Gm12610, Acot11, Yipf1, ENSMUSG00000082279,
Scp2, Eri3, Mycl, Tlr12, Pla2g2c, Ubxn10, ENSMUSG00000048406, Tcf23, Gckr, Fam114a1, Mir574, Slain2, ENSMUSG00000052154, Gm7467, Ugt2b34, Cxcl9, Gm9484, Hsd17b11, Gm32921, Pole, Pxmp2, Gm43571, Vps37b, ENSMUSG00000106261, Eif4h,
Cldn3, Wbscr25, Abhd11os, Bud23, Dnajc30, Ccl26, Gm38082, Tfr2, Zfp655, Gm43625, Calu, Mkln1, Mkln1os, Chchd3, Zyx, Repin1, Gm44965, Herc3, Fam13a, Tet3, Smyd5, Timcc, Gm44249, Foxp1, Gm45083,
Wnt5b, Nop2, ENSMUSG00000106843, ENSMUSG00000056771, Gpr19, 2810454H06Rik, Gucy2c, Gm31108, Stk38l, Etfbkmt, Zfp784, Gm36371, Bicra, Gemin7, Mir7048, Cyp2a12, Fxyd1, Gm44836, Gm45094, Ftl1, Tjp1, Asb7, Lins1, Slc28a1, Gm45838,
Ppme1, C2cd3, ENSMUSG00000082210, Gm45548, Gm44856, 9430038I01Rik, Or13s1-ps1, Nlrp6, Sct, Gm45044, Ubxn8, Pgpep1, Bst2, B3gnt3, Zfp827, Il15, Amfr, Nlrc5, Ciapin1, Coq9, Adgrg1, Ces2g, Lcat, Mlycd, Spg7,
Nup133, Atg4d, Kank2, Apoa1, Cspg4, Cimap1c, ENSMUSG00000074284, Man2c1, Man2c1os, Mtfmt, Rbpms2, Mir3109, Lipc, Gm28231, Nck1, Qars1, Csrnp1, Zbtb33, ENSMUSG00000015290, Tsc22d3, Txlng, Pkhd1, Tram2, Gm28287, Lmbrd1,
Inpp4a, ENSMUSG00000102231, Gm16151, Slc9a2, Casp8, Agfg1, ENSMUSG00000093782, A630001G21Rik, Alpi, Lrrfip1, Dbi, 3110009E18Rik, Nuak2, F730311O21Rik, ENSMUSG00000101955, Tnni1, Gm10522, Usf1, Slc30a10, Nek2, Mir29c, Adat2, Pex3, Nhsl1, Ifngr1,
Hbs1l, Slc18b1, ENSMUSG00000111377, Lims1, Dna2, Pbld1, Rab36, Agpat3, Atp5f1d, Tektip1, Chpt1, Utp20, Slc25a3, Cradd, 9230102K24Rik, Gns, Nabp2, Commd1, Trappc2b, Sap30l, Larp1, Igtp, Gm12265, ENSMUSG00000086674, Tmem256,
Asgr1, Asgr2, Gltpd2, ENSMUSG00000085115, Wsb1, Rab11fip4os2, Wfdc21, Snx11, Plekhh3, Dcakd, ENSMUSG00000085360, Plekhm1, Ace, Bptf, Abca6, Gprc5c, Tsen54, Unk, ENSMUSG00000085548, Mir1932, Dcxr, Gm11792, Gm48291, Atxn7l1, 1700031P21Rik,
Gm40884, Nfkbia, 9230116L04Rik, 9430078K24Rik, Gm47943, Crip1, Akr1c19, ENSMUSG00000113543, Larp4b, B3galnt2, ENSMUSG00000085770, Prpf4b, ENSMUSG00000113170, Gm46411, Slc35b3, Kdm1b, Card19, Zfp874b, Slc9a3, Cast, Mocs2, Fam3d, Ngly1, Top2b, Gm48163,
Anxa11, Il17rd, Mapk8, Wapl, ENSMUSG00000115007, Ndrg2, Rabggta, Rcbtb1, Chrna2, Xpo7, Gm20957, Zfp706, Gm26766, Gm15941, ENSMUSG00000115200, ENSMUSG00000097493, Sack1h, ENSMUSG00000115946, Vps28, Commd5, Myh9, Baiap2l2, Chkb, ENSMUSG00000079242, Gm44502,
Letmd1, ENSMUSG00000097827, Mir688, Gm42477, Hic2, Gm49573, Klhl22, Hrg, Cpn2, Gm26769, Hgd, Arhgap31, B4galt4, Ccdc191, Qtrt2, Gm5485, Pros1, Gabpa, Dnajc28, 1810053B23Rik, ENSMUSG00000088269, Tmem242, Tedc2, Mlst8, Antkmt,
ENSMUSG00000066170, Tff3, Gm49999, ENSMUSG00000073420, H2-Q1, Ddr1, Atat1, H2-T27, H2-T5, Gm20478, Cdc5l, B230354K17Rik, Slc22a7, Gm50029, Eif2ak2, Dhx57, Morn2, Sos1, Pigf, Cript, Ttc7, 4833418N02Rik, Cabyr, Cdh2, ENSMUSG00000097363,
Apc, Gm10548, Egr1, Eif4ebp3, Nr3c1, Lars1, Dmxl1, Tnfaip8, Srfbp1, Gramd2b, Doc2g, Ppp2r5b, Ppp1r14b, Eef1g, Ms4a10, Ms4a12, Glyat, Gnaq, Vps13a, ENSMUSG00000046388, A330032B11Rik, Cyp2c65, Cyp2c68, Pgam1, Pi4k2a,
Pyroxd2, Chuk, Gm50187, Habp2, Grk5, Fam107b, Dhtkd1, Gm13415, Stkld1, ENSMUSG00000099041, Ccdc148, Tank, Abcb11, Dhrs9, Ola1, Atp5mc3, Zdhhc5, Hipk3, Phgr1, Ppp1r14d, Rhov, Chp1, Exd1, Gm25857, B2m,
Zfp661, Mavs, Fitm2, ENSMUSG00000053353, Acot8, Zswim3, Snai1, ENSMUSG00000092849, Ppdpf, Ptk6, Zfand1, Mfn1, Bltp1, ENSMUSG00000106553, Mef2d, Tmem79, Slc25a44, Gm23054, Scamp3, Selenbp1, Mtmr11, Txnip, Hsd3b5, Olfm3, Dph5,
A930005H10Rik, ENSMUSG00000088932, Dapp1, ENSMUSG00000048652, Tyw3, Necab1, ENSMUSG00000086071, Gm12366, Pigo, Gm829, Tgfbr1, Tmem245, Mir455, Tex53, Ndc1, Mast2, Akr1a1, Prdx1, Elovl1, Rcc1, Nr0b2, Dffa, Nadk, Gm10563, Ptpn12,
Gm43611, Zfp513, ENSMUSG00000088514, Gm22847, Qdpr, Smim20, Gm15819, Cenpc1, Cxcl10, Gm43144, Bmp2k, Plac8, Pigg, Gm43081, Ccdc63, Tmem248, Baz1b, Ywhag, Gm3054, ENSMUSG00000106466, Brat1, Arpc1a, Cyp3a57, Mtif3, Urad,
Slc46a3, Casd1, Gm20619, Umad1, Aoc1, Chn2, Gm45061, Atp6v1b1, Nat8f2, Gm44292, Rab43, Slc41a3, Rpusd3, Gm4651, Spsb2, Pzp2, Mgst1, Pyroxd1, Ptprh, Slc27a5, Igsf23, Phldb3, Cic, Ccdc97, Cyp2a5,
Cyp2a22, Sptbn4, Ifnl2, E130208F15Rik, Pepd, Lrp3, 2610021A01Rik, Irf3, Gm44899, ENSMUSG00000097016, Tmem135, Gm44995, Hikeshi, Prcp, Lrrc51, Rnf121, Hpx, Olfml1, Eif3f, Rras2, Gm44777, Pdilt, Gm44855, Zfp764l1, Mir3103,
Bag3, Inpp5f, Zfp511, Tubgcp2, Fuom, Cyp2e1, Ifitm3, Slc67a1, F7, F10, Tcim, Dctn6, Fat1, Ufsp2, Gm45693, Cenpu, Crtc1, Gdf15, Pik3r2, ENSMUSG00000100691, Or10k2, Gm45823, Tradd, Fbxl8, Atp6v0d1,
ENSMUSG00000104168, Pskh1, Sdr42e1, 6430548M08Rik, Gm47051, 4930568E12Rik, Fbxl12, Ubl5, Raver1, ENSMUSG00000086016, ENSMUSG00000111497, Ldlr, Ecsit, Prdm10, Srpra, Foxred1, Hinfp, ENSMUSG00000060380, Nrg4, Gramd2a, 2010001M07Rik, ENSMUSG00000111232, Smad6, Tinag, ENSMUSG00000098370,
Plscr1l1, Inhca, Pcbp4, Gm28959, Rad54l2, Ifrd2, Gm16343, Mir191, Dalrd3, Shisa5, Gm10030, Rtp3, Lrrfip2, ENSMUSG00000111639, Pomgnt2, ENSMUSG00000111873, Rp2, Pin4, Trmt2b, Rpl7, Ptp4a1, Hs6st1, Neurl3, Map4k4, Slc40a1,
Pard3bos3, Creb1, Tns1, Cfap65, Gm28294, Sgpp2, Trip12, Fbxo36, Steap3, Gm28706, Pfkfb2, ENSMUSG00000099337, Cfhr1, Prg4, Gm37648, Serpinc1, Adss2, Coq8a, Gm5533, Esrrg, ENSMUSG00000088461, ENSMUSG00000112102, Tbpl1, LOC139637970, Gm47857,
Crybg1, Smpdl3a, Micu1, Gm48086, Ftcd, Lmnb2, Nr1h4, Slc17a8, Scyl2, 1500026H17Rik, Hal, Gm48884, ENSMUSG00000112082, Gm34983, Inhbc, Apof, Slc39a5, Myl6, Mtfp1, Zmat5, Uqcr10, Mtif2, Clint1, Gm5431, Ifi47,
ENSMUSG00000082116, Zfp354a, Uqcrq, ENSMUSG00000081098, Lyrm7, Slc36a1, Galnt10, Lypd8, Pemt, ENSMUSG00000087120, Ubb, Polr2a, 2810408A11Rik, Neurl4, Serpinf2, Abr, Tmigd1, Rasl10b, Gngt2, Atp5mc1, Prr15l, Gm11618, Smurf2, ENSMUSG00000099125, Caskin2
